Organism: Homo sapiens
Source: DisGeNET, all sources
Class: Neoplastic Process

Score 0.3 or more (1):
- MEN1 (menin 1)

Score 0.1 to 0.3 (1):
- GAST (gastrin)

Score below 0.1, mostly text-mined (47):
CDKN2A, CHGA, SCT, SST, ACTB, CASR, ERBB2, GRP, GRPR, SCTR, POTEF, APC, ATP12A, ATP4A, BBS2, CD44, CDH1, CDKN2B, CDKN2D, CUX1, EGF, EGFR, GFAP, GH1, FFAR1,
HCLS1, HGF, HRH2, IGF1, IGF1R, IGFBP1, IL2RB, SMAD4, MET, NMB, NMBR, POMC, PYGM, S100B, SSTR5, TCF3, TNFRSF1B, TP53, VIP, KHSRP, PSIP1, SIGLEC7

Disease: Gastrinoma
UMLS: C0017150
